Set: negative regulation of digestive system process
Species: Homo sapiens
Database: Harmonizome dataset GO Biological Process Annotations 2023
Description: Any process that decreases the frequency, rate or extent of a digestive system process, a physical, chemical, or biochemical process carried out by living organisms to break down ingested nutrients into components that may be easily absorbed and directed into metabolism. (Gene Ontology, GO_0060457)
Link: http://amigo.geneontology.org/amigo/term/GO_0060457
Set type: biological process
Association: gene-biological process associations from curated gene annotations
Measurement: association by literature curation

Genes (7):
DCANP1 NEUROG1 HAMP TFF2 NR1H3 TIFAB PTGER3
